SRSF5
Homo sapiens, miEAA, miRTarBase mature

microRNAs (4):
hsa-miR-1236-3p, hsa-miR-124-3p, hsa-miR-92a-3p, hsa-miR-1-3p
